Organism: Mus musculus
Source: Gene Ontology annotations
Aspect: molecular function
Evidence codes: IBA biological aspect of ancestor; IDA direct assay; IEA electronic annotation; ISO sequence orthology; ISS sequence or structural similarity

Genes annotated directly (1):
- Pnpo (pyridoxine 5'-phosphate oxidase): enables, IDA (has input pyridoxamine 5'-phosphate(1-); has output pyridoxal 5'-phosphate(2-)) PMID:9601034; IDA (occurs in cytosol; has input pyridoxine 5'-phosphate; has output pyridoxal 5'-phosphate(2-)) PMID:9601034; IEA; ISS; 3 more

GO term: pyridoxamine phosphate oxidase activity
Catalysis of the reaction: pyridoxamine 5'-phosphate + H2O + O2 = pyridoxal 5'-phosphate + NH4+ + H2O2. This activity can also oxidize pyridoxine 5'-phosphate to pyridoxal 5'-phosphate + H2O2.
Identifier: GO:0004733
Parent terms: is a oxidoreductase activity, acting on the CH-NH2 group of donors, oxygen as acceptor
